# calcium-mediated signaling (GO:0019722)

Organism: Rattus norvegicus
Source: miEAA, GO Annotations indirect mature

microRNAs (12):
rno-let-7a-5p, rno-miR-1-3p, rno-miR-124-3p, rno-miR-181d-3p, rno-miR-195-5p, rno-miR-25-3p, rno-miR-290, rno-miR-374-5p, rno-miR-494-3p, rno-miR-499-5p, rno-miR-542-3p, rno-miR-92a-3p
